Organism: Homo sapiens
Source: Enrichr library DisGeNET
Set type: genes associated with a disease
Resource: https://www.disgenet.org

Genes (9):
ZNF750 TP63 RPE65 FGFR2 UVRAG CKAP4 EEC1 SFN DSP

Gene set: Hay-Wells syndrome
